# Luscan-Lumish syndrome

Organism: Homo sapiens
Source: GenCC gene-disease validity submissions

Genes (1):
- SETD2 (SET domain containing 2, histone lysine methyltransferase): definitive (autosomal dominant, Ambry Genetics); strong (autosomal dominant, Labcorp Genetics (formerly Invitae)) PMID:23160955 PMID:24852293; strong (autosomal dominant, G2P) PMID:24852293 PMID:27317772; supportive (autosomal dominant, Orphanet) PMID:22495309

Identifier: MONDO:0014791
